decreased biofilm formation
Schizosaccharomyces pombe, PomBase single-locus phenotype annotations

A cellular process phenotype in which the occurrence of biofilm formation is decreased.

Identifier: FYPO:0000387
Synonyms: reduced biofilm formation
Parent terms: is a abnormal biofilm formation

Genes whose perturbation gives this phenotype (1):
- SPOM_SPBPJ4664.02 (glycoprotein): SPBPJ4664.02delta (deletion, microscopy) PMID:38399762
